Relations of Homo sapiens SNIP1 in curated interaction databases, through Pathway Commons

SNIP1 interacts with AATF (BioGRID) [PMID 30404004]; ACIN1 (IntAct/BioGRID) [PMID 26186194, 28514442, 30404004, 33961781]; ACTC1 (BioGRID) [PMID 30404004]; ACTL6A (BioGRID) [PMID 35945219]; ADAR (BioGRID) [PMID 30404004]; AHCTF1 (BioGRID) [PMID 30404004]; AIF1 (BioGRID) [PMID 33961781]; ALB (BioGRID) [PMID 35945219]; ANAPC15 (BioGRID) [PMID 33961781]; ANKRD50 (BioGRID) [PMID 33961781]; AQR (IntAct/BioGRID) [PMID 26186194, 28514442, 30404004, 33961781]; ARGLU1 (BioGRID) [PMID 30404004]; ARID1A (BioGRID) [PMID 35945219]; ARID1B (BioGRID) [PMID 35945219]; ARL6IP4 (BioGRID) [PMID 30404004]; ARMC7 (IntAct) [PMID 33509932]; ATAD2 (BioGRID) [PMID 30404004]; ATP13A1 (BioGRID) [PMID 30404004]; ATP5PO (BioGRID) [PMID 30404004]; ATR (BioGRID) [PMID 17260016]; ATXN2L (BioGRID) [PMID 24981860]; BCAS2 (BioGRID) [PMID 30404004]; BCLAF1 (IntAct/BioGRID) [PMID 18794151, 26186194, 28514442, 30404004, 33961781]; BMS1 (BioGRID) [PMID 30404004]; BRD2 (BioGRID) [PMID 31753913].
SNIP1 interacts with BRD3 (BioGRID) [PMID 31753913]; BUD13 (IntAct/BioGRID) [PMID 30404004, 33509932]; BUD31 (IntAct/BioGRID) [PMID 26186194, 28514442, 33961781]; C1QBP (BioGRID) [PMID 30404004, 32877691]; C1orf35 (BioGRID) [PMID 24981860, 30404004]; CASC3 (IntAct/BioGRID) [PMID 26186194, 28514442, 33961781]; CCDC12 (IntAct/BioGRID) [PMID 26186194, 28514442, 30404004, 33961781]; CCDC86 (BioGRID) [PMID 30404004]; CCDC9 (IntAct/BioGRID) [PMID 26186194, 28514442, 33961781]; CCM2 (BioGRID) [PMID 35945219]; CCNT1 (IntAct/BioGRID) [PMID 24981860]; CDC40 (IntAct/BioGRID) [PMID 26186194, 28514442, 30404004, 33961781]; CDC5L (IntAct/BioGRID) [PMID 30404004, 33509932]; CDK13 (BioGRID) [PMID 30404004]; CDK3 (IntAct/BioGRID) [PMID 28514442, 33961781]; CDK6 (IntAct/BioGRID) [PMID 22094256]; CFAP20 (BioGRID) [PMID 30404004]; CHD4 (BioGRID) [PMID 30404004]; CHERP (IntAct/BioGRID) [PMID 22365833, 30404004]; CLASRP (IntAct/BioGRID) [PMID 26186194, 28514442, 33961781]; CLCN2 (IntAct/BioGRID) [PMID 26496610]; CLEC4M (HPRD) [PMID 15231748]; CLK2 (IntAct/BioGRID) [PMID 21516116, 25416956, 26186194, 28514442, 32296183, 32707033 and 1 more]; CLK3 (IntAct/BioGRID) [PMID 26186194, 28514442, 32296183, 33961781]; COL8A1 (BioGRID) [PMID 33961781].
SNIP1 interacts with CPSF2 (BioGRID) [PMID 30404004]; CREBBP (BioGRID/HPRD) [PMID 10887155]; CRIPT (IntAct) [PMID 33509932]; CRNKL1 (IntAct/BioGRID) [PMID 26186194, 28514442, 30404004, 33509932, 33961781]; CSDE1 (BioGRID) [PMID 35945219]; CSNK1D (BioGRID) [PMID 24981860, 35945219]; CSNK1E (BioGRID) [PMID 35945219]; CTTN (BioGRID) [PMID 24981860]; CWC15 (IntAct/BioGRID) [PMID 30404004, 33509932]; CWC22 (IntAct/BioGRID) [PMID 30404004, 33509932]; CWC27 (IntAct) [PMID 33509932]; CYCS (BioGRID) [PMID 33961781]; DCAF13 (BioGRID) [PMID 24981860, 30404004]; DDX10 (BioGRID) [PMID 30404004]; DDX21 (BioGRID) [PMID 30404004]; DDX24 (BioGRID) [PMID 30404004]; DDX27 (BioGRID) [PMID 30404004]; DDX42 (BioGRID) [PMID 24981860]; DDX50 (BioGRID) [PMID 30404004]; DDX54 (BioGRID) [PMID 30404004]; DDX56 (BioGRID) [PMID 24981860, 30404004]; DDX6 (BioGRID) [PMID 24981860]; DHX15 (BioGRID) [PMID 30404004]; DHX16 (IntAct) [PMID 33509932]; DHX8 (IntAct/BioGRID) [PMID 26186194, 28514442].
SNIP1 interacts with DPF3 (BioGRID) [PMID 35945219]; DRG2 (BioGRID) [PMID 35945219]; DROSHA (IntAct/DIP) [PMID 18632581]; DVL2 (IntAct/BioGRID/HPRD) [PMID 16189514, 31515488, 36398662]; DVL3 (IntAct/BioGRID) [PMID 32296183]; EBNA1BP2 (BioGRID) [PMID 30404004]; EFTUD2 (IntAct/BioGRID) [PMID 30404004, 33509932]; EIF3C (BIND/IntAct/HPRD) [PMID 15231748]; EIF4A3 (IntAct/BioGRID) [PMID 26186194, 28514442, 30404004, 33961781]; EIF6 (BioGRID) [PMID 30404004]; ENY2 (BioGRID) [PMID 30404004]; EP300 (BioGRID/HPRD) [PMID 10887155, 17157259, 35945219]; EPB41L2 (BioGRID) [PMID 24981860]; ERH (BioGRID) [PMID 30404004]; ESF1 (BioGRID) [PMID 30404004]; ESR1 (IntAct/BioGRID) [PMID 31527615]; ESR2 (BioGRID) [PMID 29509190]; ESRRG (IntAct/BioGRID) [PMID 32296183]; ESS2 (BioGRID) [PMID 30404004]; EZH1 (BioGRID) [PMID 33961781]; EZH2 (BioGRID) [PMID 27634302]; FAF1 (IntAct/HPRD) [PMID 15231748]; FAM136A (BioGRID) [PMID 35945219]; FAM98A (BioGRID) [PMID 24981860]; FERMT3 (IntAct/BioGRID) [PMID 26496610].
SNIP1 interacts with FIBP (BioGRID) [PMID 30404004]; FIP1L1 (BioGRID) [PMID 30404004]; FIZ1 (BioGRID) [PMID 24981860]; FNDC7 (BioGRID) [PMID 30404004]; FTSJ3 (BioGRID) [PMID 30404004]; FZR1 (BioGRID) [PMID 33306668]; G3BP2 (BioGRID) [PMID 24981860]; GAGE5 (BioGRID) [PMID 33961781]; GAPDH (BioGRID) [PMID 30404004]; GMEB1 (BIND/IntAct/HPRD) [PMID 15231748]; GNL2 (BioGRID) [PMID 33961781]; GNL3 (BioGRID) [PMID 30404004]; GPALPP1 (IntAct/BioGRID) [PMID 26186194, 28514442, 33961781]; GPATCH1 (BioGRID) [PMID 30404004]; GPATCH8 (IntAct/BioGRID) [PMID 26186194, 28514442, 33961781]; GPKOW (IntAct) [PMID 33509932]; GSN (BioGRID) [PMID 35945219]; GTPBP4 (BioGRID) [PMID 24981860, 30404004]; GYS1 (IntAct/BioGRID) [PMID 32296183]; H2AC25 (BioGRID) [PMID 30404004]; H2AJ (BioGRID) [PMID 33961781]; H2BC9 (IntAct/BioGRID) [PMID 30021884]; H4C1 (BioGRID) [PMID 30804502]; H4C11 (BioGRID) [PMID 30804502]; H4C12 (BioGRID) [PMID 30804502].
SNIP1 interacts with H4C13 (BioGRID) [PMID 30804502]; H4C14 (BioGRID) [PMID 30804502]; H4C15 (BioGRID) [PMID 30804502]; H4C16 (BioGRID) [PMID 30804502]; H4C2 (BioGRID) [PMID 30804502]; H4C3 (BioGRID) [PMID 30804502]; H4C4 (BioGRID) [PMID 30804502]; H4C5 (BioGRID) [PMID 30804502]; H4C6 (BioGRID) [PMID 30804502]; H4C8 (BioGRID) [PMID 30804502]; H4C9 (BioGRID) [PMID 30804502]; HEATR1 (BioGRID) [PMID 30404004]; HIC1 (BioGRID) [PMID 30404004]; HIPK1 (BIND/IntAct/HPRD) [PMID 15231748]; HIPK3 (HPRD) [PMID 15231748]; HLTF (BioGRID) [PMID 30404004]; HNRNPC (BioGRID) [PMID 30404004]; HNRNPF (BioGRID) [PMID 30404004]; HNRNPH1 (BioGRID) [PMID 30404004]; HNRNPH3 (BioGRID) [PMID 30404004]; HNRNPM (BioGRID) [PMID 30404004]; HNRNPU (BioGRID) [PMID 30404004]; HNRNPUL2 (BioGRID) [PMID 30404004]; HOXA5 (BioGRID) [PMID 24981860]; HSPA1A (BioGRID) [PMID 30404004].
SNIP1 interacts with HSPA1B (BioGRID) [PMID 30404004]; HSPA6 (IntAct/BioGRID) [PMID 30021884]; HSPA7 (BioGRID) [PMID 30404004]; HSPA8 (BioGRID) [PMID 30404004]; IFI27L1 (BioGRID) [PMID 33961781]; IFI6 (BioGRID) [PMID 33961781]; IGFL3 (BioGRID) [PMID 33961781]; IGLL5 (BioGRID) [PMID 30404004]; IK (IntAct/BioGRID) [PMID 22365833, 30404004]; ILF3 (BioGRID) [PMID 30404004]; ISY1 (IntAct/BioGRID) [PMID 26186194, 28514442, 30404004, 33961781]; ITGB1BP1 (BioGRID) [PMID 35945219]; JPH3 (BioGRID) [PMID 33961781]; JUP (BioGRID) [PMID 30404004]; KAT6B (BioGRID) [PMID 30404004]; KHSRP (BioGRID) [PMID 30404004]; KLHL41 (HPRD) [PMID 15231748]; KRIT1 (BioGRID) [PMID 35945219]; KRR1 (BioGRID) [PMID 30404004]; KRTAP10-6 (IntAct/BioGRID) [PMID 32296183]; KRTAP19-7 (BioGRID) [PMID 33961781]; LARP1 (BioGRID) [PMID 26186194]; LAS1L (BioGRID) [PMID 30404004]; LDHAL6B (BioGRID) [PMID 30404004]; LINC02910 (BioGRID) [PMID 33961781].
SNIP1 interacts with LUC7L2 (BioGRID) [PMID 30404004]; MACROH2A1 (BioGRID) [PMID 30404004]; MACROH2A2 (BioGRID) [PMID 30404004]; MAGOH (BioGRID) [PMID 26186194, 30404004]; MALL (BioGRID) [PMID 33961781]; MATR3 (BioGRID) [PMID 30404004]; MAX (IntAct/BioGRID/HPRD) [PMID 17157259]; MED18 (BioGRID) [PMID 35945219]; MEPCE (BioGRID) [PMID 24981860]; MFAP1 (IntAct/BioGRID) [PMID 22365833, 24981860, 30404004, 32296183]; MKRN1 (IntAct/BioGRID) [PMID 26186194, 28514442]; MRPL11 (BioGRID) [PMID 35945219]; MRPL15 (BioGRID) [PMID 30404004]; MRPL24 (BioGRID) [PMID 30404004]; MRPL43 (BioGRID) [PMID 30404004]; MRPL49 (BioGRID) [PMID 30404004]; MTHFD1 (BioGRID) [PMID 30404004]; MYBBP1A (BioGRID) [PMID 30404004]; MYC (IntAct/BioGRID/HPRD) [PMID 17157259, 35013218]; MYCN (BioGRID) [PMID 35013218]; NBPF20 (BioGRID) [PMID 30404004]; NCBP1 (IntAct/BioGRID) [PMID 26186194, 28514442, 33961781]; NCBP3 (IntAct/BioGRID) [PMID 22365833, 26186194, 28514442, 33961781]; NDUFB4 (BioGRID) [PMID 35945219]; NGDN (BioGRID) [PMID 30404004].
SNIP1 interacts with NIP7 (BioGRID) [PMID 30404004]; NIPBL (BioGRID) [PMID 30404004]; NKAP (BioGRID) [PMID 26186194, 30404004]; NKRF (BioGRID) [PMID 30404004]; NKTR (IntAct/BioGRID) [PMID 26186194, 28514442, 30404004, 33961781]; NMNAT1 (BioGRID) [PMID 35945219]; NOC2L (BioGRID) [PMID 30404004]; NOC3L (BioGRID) [PMID 30404004]; NOL10 (BioGRID) [PMID 30404004]; NOL11 (BioGRID) [PMID 30404004]; NOL7 (BioGRID) [PMID 30404004]; NOL9 (BioGRID) [PMID 30404004]; NOLC1 (BioGRID) [PMID 30404004]; NOP14 (BioGRID) [PMID 30404004]; NOP2 (BioGRID) [PMID 30404004]; NPM1 (BioGRID) [PMID 30404004]; NR2C2 (BioGRID) [PMID 30463901]; NSRP1 (BioGRID) [PMID 24981860]; NUFIP2 (BioGRID) [PMID 24981860]; OGT (BioGRID) [PMID 30404004]; OLA1 (BioGRID) [PMID 35945219]; ORC4 (BioGRID) [PMID 30404004]; PAIP1 (BioGRID) [PMID 33961781]; PAIP2B (IntAct/BioGRID) [PMID 28514442, 33961781]; PCNX3 (BioGRID) [PMID 30404004].
SNIP1 interacts with PEA15 (BioGRID) [PMID 33961781]; PGAM5 (BioGRID) [PMID 30404004]; PHF19 (IntAct/BioGRID) [PMID 32296183]; PHF5A (IntAct/BioGRID) [PMID 30404004, 33509932]; PHRF1 (BioGRID) [PMID 30404004]; PIAS1 (IntAct/BioGRID/HPRD) [PMID 15231748, 27703003]; PIAS2 (BIND/BioGRID/HPRD) [PMID 15231748, 27703003]; PIAS3 (BioGRID) [PMID 27703003]; PIAS4 (IntAct/HPRD) [PMID 15231748]; PLRG1 (IntAct/BioGRID) [PMID 30404004, 33509932]; PNN (IntAct/BioGRID) [PMID 18794151, 26186194, 28514442, 30404004, 33961781]; POGZ (BioGRID) [PMID 30404004]; POLR2A (BioGRID) [PMID 30404004]; POLR2B (BioGRID) [PMID 30404004]; PON1 (BioGRID) [PMID 35945219]; POP1 (BioGRID) [PMID 24981860]; POU2F1 (IntAct/BioGRID) [PMID 32296183]; PPAN (BioGRID) [PMID 30404004]; PPIE (IntAct/BioGRID) [PMID 28514442, 30404004]; PPIG (IntAct/BioGRID) [PMID 26186194, 28514442, 30404004, 33961781]; PPIL1 (BioGRID) [PMID 30404004]; PPIL2 (IntAct) [PMID 33509932]; PPP1R10 (BioGRID) [PMID 24981860]; PRKDC (BioGRID) [PMID 30404004]; PRP4K (BioGRID) [PMID 30404004].
SNIP1 interacts with PRPF19 (BioGRID) [PMID 30404004]; PRPF3 (IntAct/BioGRID) [PMID 22365833]; PRPF38A (BioGRID) [PMID 30404004]; PRPF4 (BioGRID) [PMID 30404004]; PRPF40A (IntAct/BioGRID) [PMID 22365833, 24981860]; PRPF6 (BioGRID) [PMID 30404004]; PRPF8 (IntAct/BioGRID) [PMID 30404004, 33509932]; PSENEN (BioGRID) [PMID 33961781]; PSPC1 (BioGRID) [PMID 30404004]; PUM3 (BioGRID) [PMID 30404004]; RAD18 (BioGRID) [PMID 31076518]; RAF1 (BioGRID) [PMID 36244648]; RALY (IntAct/BioGRID) [PMID 28514442, 30404004]; RAN (BioGRID) [PMID 30404004]; RARA (BioGRID) [PMID 30404004]; RBM15B (BioGRID) [PMID 24981860]; RBM17 (BioGRID) [PMID 30404004]; RBM22 (IntAct/BioGRID) [PMID 26186194, 28514442, 30404004, 33961781]; RBM25 (BioGRID) [PMID 24981860]; RBM28 (BioGRID) [PMID 30404004]; RBM42 (BioGRID) [PMID 35945219]; RBM48 (IntAct) [PMID 33509932]; RBM8A (BioGRID) [PMID 30404004]; RBMX2 (IntAct/BioGRID) [PMID 30404004, 33509932]; RBMXL1 (BioGRID) [PMID 30404004].
SNIP1 interacts with RCL1 (BioGRID) [PMID 30404004, 35945219]; RDX (BioGRID) [PMID 35945219]; RELA (BioGRID/HPRD) [PMID 11567019]; REXO4 (BioGRID) [PMID 30404004]; RNF113A (IntAct/BioGRID) [PMID 30404004, 33509932]; RNF4 (BioGRID) [PMID 29180619]; RNPS1 (IntAct/BioGRID) [PMID 17353931, 26186194, 28514442, 30404004, 33961781]; RPF2 (BioGRID) [PMID 30404004]; RPL10A (BioGRID) [PMID 30404004]; RPL11 (BioGRID) [PMID 30404004]; RPL14 (BioGRID) [PMID 30404004]; RPL17 (BioGRID) [PMID 30404004]; RPL18 (BioGRID) [PMID 30404004]; RPL23A (BioGRID) [PMID 30404004]; RPL27 (BioGRID) [PMID 30404004]; RPL29 (BioGRID) [PMID 30404004]; RPL3 (BioGRID) [PMID 30404004]; RPL31 (BioGRID) [PMID 30404004]; RPL32 (BioGRID) [PMID 30404004]; RPL34 (BioGRID) [PMID 30404004]; RPL35 (BioGRID) [PMID 30404004]; RPL36 (BioGRID) [PMID 30404004]; RPL4 (BioGRID) [PMID 30404004]; RPL5 (IntAct/BioGRID) [PMID 28514442, 30404004]; RPL6 (BioGRID) [PMID 30404004].
SNIP1 interacts with RPL7 (BioGRID) [PMID 30404004]; RPL7A (BioGRID) [PMID 30404004]; RPS11 (BioGRID) [PMID 30404004]; RPS14 (BioGRID) [PMID 30404004]; RPS2 (BioGRID) [PMID 30404004]; RPS24 (BioGRID) [PMID 30404004]; RPS3A (BioGRID) [PMID 30404004]; RPS4Y1 (BioGRID) [PMID 30404004]; RPS4Y2 (BioGRID) [PMID 30404004]; RPS6 (BioGRID) [PMID 30404004]; RPS8 (BioGRID) [PMID 30404004]; RPS9 (BioGRID) [PMID 30404004]; RRP12 (BioGRID) [PMID 30404004]; RRP9 (BioGRID) [PMID 30404004]; RSL1D1 (BioGRID) [PMID 30404004]; RSL24D1 (BioGRID) [PMID 30404004]; RUVBL1 (BioGRID) [PMID 30404004]; RUVBL2 (BioGRID) [PMID 30404004]; S100A9 (BioGRID) [PMID 30404004]; SAA1 (BioGRID) [PMID 33961781]; SAP18 (BioGRID) [PMID 30404004]; SCAF1 (BioGRID) [PMID 30404004]; SCNM1 (IntAct) [PMID 33509932]; SDCBP (BioGRID) [PMID 35945219]; SERPINB12 (BioGRID) [PMID 30404004].
SNIP1 interacts with SERPINI2 (BioGRID) [PMID 33961781]; SETDB1 (IntAct/HPRD) [PMID 15231748]; SF3A1 (BioGRID) [PMID 30404004]; SF3A2 (BioGRID) [PMID 30404004]; SF3A3 (BioGRID) [PMID 30404004]; SF3B1 (BIND/IntAct/BioGRID/HPRD) [PMID 15231748, 22365833, 30404004, 33509932]; SF3B2 (IntAct/BioGRID) [PMID 30404004, 33509932]; SF3B3 (IntAct/BioGRID) [PMID 30404004, 33509932]; SF3B4 (IntAct) [PMID 33509932]; SF3B5 (IntAct/BioGRID) [PMID 30404004, 33509932]; SF3B6 (IntAct/BioGRID) [PMID 30404004, 33509932]; SFPQ (IntAct) [PMID 20932480]; SLC25A3 (BioGRID) [PMID 30404004]; SLC25A5 (BioGRID) [PMID 30404004]; SLITRK2 (BioGRID) [PMID 33961781]; SMAD1 (BioGRID/HPRD) [PMID 10887155]; SMAD2 (BioGRID/HPRD) [PMID 10887155]; SMAD4 (BioGRID/HPRD) [PMID 10887155, 35945219]; SMARCA2 (IntAct/BioGRID) [PMID 15378006, 35945219]; SMARCA4 (IntAct/BioGRID) [PMID 15378006, 35945219]; SMARCB1 (BioGRID) [PMID 35945219]; SMARCC2 (BioGRID) [PMID 35945219]; SMARCD1 (BioGRID) [PMID 35945219]; SMARCD2 (BioGRID) [PMID 35945219]; SMARCE1 (BioGRID) [PMID 35945219].
SNIP1 interacts with SNRNP200 (IntAct/BioGRID) [PMID 30404004, 33509932]; SNRNP40 (IntAct/BioGRID) [PMID 30404004, 33509932]; SNRNP70 (BioGRID) [PMID 29802200, 30404004]; SNRPA (BioGRID) [PMID 35271311]; SNRPA1 (BioGRID) [PMID 30404004]; SNRPB (IntAct/BioGRID) [PMID 30404004, 33509932]; SNRPD1 (IntAct/BioGRID) [PMID 30404004, 33509932]; SNRPD2 (IntAct/BioGRID) [PMID 30404004, 33509932]; SNRPD3 (IntAct/BioGRID) [PMID 30404004, 33509932]; SNRPE (IntAct) [PMID 33509932]; SNRPF (IntAct/BioGRID) [PMID 30404004, 33509932]; SNRPG (IntAct) [PMID 33509932]; SNW1 (IntAct/BioGRID) [PMID 18794151, 22365833, 26186194, 28514442, 30404004, 33509932]; SON (IntAct/BioGRID/HPRD) [PMID 15231748, 30404004]; SP100 (BIND/IntAct/BioGRID/HPRD) [PMID 15231748, 24981860]; SPANXN2 (IntAct/BioGRID) [PMID 32296183]; SPTA1 (BioGRID) [PMID 30404004]; SPTY2D1 (BioGRID) [PMID 26186194]; SRPK2 (IntAct/BioGRID) [PMID 22365833, 26167880, 32296183]; SRRM1 (IntAct/BioGRID) [PMID 30404004, 33509932]; SRRM2 (IntAct/BioGRID) [PMID 22365833, 26186194, 28514442, 30404004, 33509932, 33961781]; SRRM4 (IntAct/BioGRID) [PMID 32296183]; SRRT (BioGRID) [PMID 26186194]; SRSF1 (IntAct/BioGRID) [PMID 26186194, 28514442, 30404004, 33961781]; SRSF10 (IntAct/BioGRID) [PMID 26186194, 28514442, 33961781].
SNIP1 interacts with SRSF12 (IntAct/BioGRID) [PMID 26186194, 28514442, 33961781]; SRSF4 (BioGRID) [PMID 30404004]; SRSF5 (BioGRID) [PMID 30404004]; SRSF6 (BioGRID) [PMID 26186194, 30404004]; SRSF7 (BioGRID) [PMID 30404004]; SRSF8 (IntAct/BioGRID) [PMID 26186194, 28514442, 33961781]; SRSF9 (IntAct/BioGRID) [PMID 26186194, 28514442, 30404004, 33961781]; SSRP1 (BioGRID) [PMID 30404004]; STK3 (IntAct/BioGRID) [PMID 32296183]; SUGP2 (BioGRID) [PMID 30404004]; SUMO1 (BioGRID) [PMID 33961781]; SUPT16H (BioGRID) [PMID 30404004]; SURF6 (BioGRID) [PMID 30404004]; SYF2 (BioGRID) [PMID 30404004]; TANC2 (BioGRID) [PMID 30404004]; TARDBP (BioGRID) [PMID 30404004]; TCOF1 (BioGRID) [PMID 30404004]; TDG (IntAct/HPRD) [PMID 15231748]; TERF2IP (BioGRID) [PMID 30404004]; TET2 (BioGRID) [PMID 30404004]; TFB1M (BioGRID) [PMID 35945219]; THRAP3 (IntAct/BioGRID) [PMID 18794151, 26186194, 28514442, 30404004, 33961781]; TMCC3 (BioGRID) [PMID 30404004]; TMEM14B (BioGRID) [PMID 33961781]; TMEM184B (IntAct/BioGRID) [PMID 28514442, 33961781].
SNIP1 interacts with TNIP1 (IntAct/BioGRID) [PMID 25416956, 31515488]; TOPORS (IntAct/HPRD) [PMID 15231748]; TOX4 (BioGRID) [PMID 24981860]; TPX2 (BioGRID) [PMID 33961781]; TRA2A (IntAct/BioGRID) [PMID 26186194, 28514442, 30404004, 33961781]; TRA2B (IntAct/BioGRID) [PMID 26186194, 28514442, 30404004, 33961781]; TRIP10 (BioGRID) [PMID 35945219]; TSPYL2 (IntAct/BioGRID) [PMID 32296183]; TTC14 (IntAct/BioGRID) [PMID 22365833]; TUFM (BioGRID) [PMID 30404004]; UBE2I (IntAct/HPRD) [PMID 15231748]; UQCR11 (BioGRID) [PMID 33961781]; USP36 (BioGRID) [PMID 30404004]; USP54 (BioGRID) [PMID 33961781]; UTP11 (BioGRID) [PMID 30404004]; UTP14A (BioGRID) [PMID 30404004]; UTP15 (BioGRID) [PMID 30404004]; UTP4 (BioGRID) [PMID 30404004]; UTP6 (BioGRID) [PMID 30404004]; VARS2 (BioGRID) [PMID 30404004]; WDR18 (BioGRID) [PMID 30404004]; WDR3 (BioGRID) [PMID 30404004]; WDR75 (BioGRID) [PMID 30404004]; WSB2 (IntAct/BioGRID) [PMID 28514442, 33961781]; XAB2 (BioGRID) [PMID 30404004].
SNIP1 interacts with XRN2 (BioGRID) [PMID 30404004]; YTHDC1 (IntAct/BioGRID) [PMID 26186194, 28514442, 30404004, 33961781]; YWHAG (BioGRID) [PMID 35271311]; YY1 (BioGRID) [PMID 24981860]; ZBTB9 (IntAct/BioGRID) [PMID 32296183]; ZC3H14 (IntAct/BioGRID) [PMID 26186194, 28514442, 33961781]; ZC3H18 (BioGRID) [PMID 29298432]; ZCCHC10 (IntAct/BioGRID) [PMID 22365833]; ZCCHC7 (BIND/IntAct/HPRD) [PMID 15231748]; ZMYM2 (IntAct/HPRD) [PMID 15231748]; ZMYM5 (BIND/IntAct) [PMID 15231748]; ZNF451 (BIND/IntAct) [PMID 15231748]; ZRANB1 (BioGRID) [PMID 35944360]; ZRANB2 (BioGRID) [PMID 30404004].
SNIP1 is in a complex with BCLAF1 (IntAct) [PMID 14681455, 18794151]; BUD13 (IntAct) [PMID 14681455, 30765414, 31744343]; DDX46 (IntAct) [PMID 14681455, 30765414, 31744343]; HTATSF1 (IntAct) [PMID 14681455, 30765414, 31744343]; PHF5A (IntAct) [PMID 14681455, 30765414, 31744343]; PNN (IntAct) [PMID 14681455, 18794151]; RBMX2 (IntAct) [PMID 14681455, 30765414, 31744343]; SF3A1 (IntAct) [PMID 14681455, 30765414, 31744343]; SF3A2 (IntAct) [PMID 14681455, 30765414, 31744343]; SF3A3 (IntAct) [PMID 14681455, 30765414, 31744343]; SF3B1 (IntAct) [PMID 14681455, 30765414, 31744343]; SF3B2 (IntAct) [PMID 14681455, 30765414, 31744343]; SF3B3 (IntAct) [PMID 14681455, 30765414, 31744343]; SF3B4 (IntAct) [PMID 14681455, 30765414, 31744343]; SF3B5 (IntAct) [PMID 14681455, 30765414, 31744343]; SF3B6 (IntAct) [PMID 14681455, 30765414, 31744343]; SNRPA1 (IntAct) [PMID 14681455, 30765414, 31744343]; SNRPB (IntAct) [PMID 14681455, 30765414, 31744343]; SNRPB2 (IntAct) [PMID 14681455, 30765414, 31744343]; SNRPD1 (IntAct) [PMID 14681455, 30765414, 31744343]; SNRPD2 (IntAct) [PMID 14681455, 30765414, 31744343]; SNRPD3 (IntAct) [PMID 14681455, 30765414, 31744343]; SNRPE (IntAct) [PMID 14681455, 30765414, 31744343]; SNRPF (IntAct) [PMID 14681455, 30765414, 31744343]; SNRPG (IntAct) [PMID 14681455, 30765414, 31744343].
SNIP1 is in a complex with SNW1 (IntAct) [PMID 14681455, 18794151]; THRAP3 (IntAct) [PMID 14681455, 18794151].